Resident macrophage, Heart
Mus musculus, CellMarker 2.0

Cell Ontology: CL:0000864
Papers: Single-Cell RNA Sequencing Identifies Intra-Graft Population Heterogeneity in Acute Heart Allograft Rejection in Mouse. Frontiers in immunology 2022 (PMID 35222420)
Tissue: Heart
Condition: normal

Marker genes (2):
- Cx3cr1 (C-X3-C motif chemokine receptor 1): experiment (PMID 35222420)
- F13a1 (coagulation factor XIII, A1 subunit): experiment (PMID 35222420)
